Set: meox1
Organism: Homo sapiens
Source: Harmonizome dataset GeneRIF Biological Term Annotations
Set type: biological term
Association: gene-biological term associations from literature-supported statements describing functions of genes
Measurement: association by literature curation
mesenchyme homeobox 1. This gene encodes a member of a subfamily of non-clustered, diverged, antennapedia-like homeobox-containing genes. The encoded protein may play a role in the molecular signaling network regulating somite development. Alternatively spliced transcript variants encoding different isoforms have been described. [provided by RefSeq, Jul 2008] (NCBI Entrez Gene Database, 4222)

Genes (7):
- PAX1 (paired box 1)
- NKX3-2 (NK3 homeobox 2)
- MEOX2 (mesenchyme homeobox 2)
- CDKN2A (cyclin dependent kinase inhibitor 2A)
- CDKN1A (cyclin dependent kinase inhibitor 1A)
- MEOX1 (mesenchyme homeobox 1)
- PBX1 (PBX homeobox 1)
